# USP37

Organism: Homo sapiens
Source: miEAA, NPInter mature

microRNAs (73):
- hsa-miR-125a-3p
- hsa-miR-1288-3p
- hsa-miR-1297
- hsa-miR-1303
- hsa-miR-1305
- hsa-miR-130a-3p
- hsa-miR-130b-3p
- hsa-miR-139-3p
- hsa-miR-149-3p
- hsa-miR-152-3p
- hsa-miR-15a-3p
- hsa-miR-15b-3p
- hsa-miR-194-5p
- hsa-miR-19b-1-5p
- hsa-miR-205-3p
- hsa-miR-212-5p
- hsa-miR-214-5p
- hsa-miR-216a-3p
- hsa-miR-217-5p
- hsa-miR-26a-2-3p
- hsa-miR-26b-3p
- hsa-miR-299-3p
- hsa-miR-29a-3p
- hsa-miR-29b-2-5p
- hsa-miR-29c-3p
- hsa-miR-301a-3p
- hsa-miR-301b-3p
- hsa-miR-302a-3p
- hsa-miR-302b-3p
- hsa-miR-302d-3p
- hsa-miR-30a-3p
- hsa-miR-30b-3p
- hsa-miR-30c-1-3p
- hsa-miR-30d-3p
- hsa-miR-30e-3p
- hsa-miR-3122
- hsa-miR-3138
- hsa-miR-3161
- hsa-miR-3199
- hsa-miR-330-3p
- hsa-miR-331-3p
- hsa-miR-362-5p
- hsa-miR-3666
- hsa-miR-3681-3p
- hsa-miR-377-3p
- hsa-miR-4282
- hsa-miR-4284
- hsa-miR-4295
- hsa-miR-454-3p
- hsa-miR-497-3p
- hsa-miR-514a-3p
- hsa-miR-514b-3p
- hsa-miR-515-3p
- hsa-miR-519e-3p
- hsa-miR-520d-3p
- hsa-miR-539-5p
- hsa-miR-548a-5p
- hsa-miR-548b-3p
- hsa-miR-548c-3p
- hsa-miR-548d-3p
- hsa-miR-548h-5p
- hsa-miR-548i
- hsa-miR-548j-5p
- hsa-miR-548l
- hsa-miR-548w
- hsa-miR-559
- hsa-miR-561-3p
- hsa-miR-570-3p
- hsa-miR-584-5p
- hsa-miR-653-5p
- hsa-miR-665
- hsa-miR-6807-3p
- hsa-miR-6835-3p
